Organism: Homo sapiens
Source: DisGeNET, curated associations
Class: Sign or Symptom

Associated genes (16):
- GRM5 (glutamate metabotropic receptor 5): score 0.40; CTD; 1 papers
- HMGB1 (high mobility group box 1): score 0.40; CTD; 1 papers
- OPRM1 (opioid receptor mu 1): score 0.40; CTD; 2 papers
- TNF (tumor necrosis factor): score 0.40; CTD; 1 papers
- TAC1 (tachykinin precursor 1): score 0.38; CTD; 1 papers
- SCN9A (sodium voltage-gated channel alpha subunit 9): score 0.35; CTD; 1 papers
- CXCR4 (C-X-C motif chemokine receptor 4): score 0.35; CTD; 1 papers
- CYP17A1 (cytochrome P450 family 17 subfamily A member 1): score 0.34; CTD; 1 papers
- HTR2C (5-hydroxytryptamine receptor 2C): score 0.32; CTD; 1 papers
- SCN10A (sodium voltage-gated channel alpha subunit 10): score 0.32; CTD; 1 papers
- GAL (galanin and GMAP prepropeptide): score 0.32; CTD; 1 papers
- NTRK1 (neurotrophic receptor tyrosine kinase 1): score 0.31; CTD; 1 papers
- PRKG1 (protein kinase cGMP-dependent 1): score 0.31; CTD; 1 papers
- AGER (advanced glycosylation end-product specific receptor): score 0.30; CTD; 1 papers
- CACNA2D1 (calcium voltage-gated channel auxiliary subunit alpha2delta 1): score 0.30; CTD; 4 papers
- GFRA1 (GDNF family receptor alpha 1): score 0.30; CTD; 1 papers

Disease: Neuralgia
UMLS: C0027796
